Organism: Mus musculus (genes given as human orthologs)
Source: Harmonizome dataset MPO Gene-Phenotype Associations
Set type: phenotype
Association: gene-phenotype associations from phenotyping studies of knockout mice
Measurement: association by various assays depending on phenotype

Genes (67):
ABCA3, ACVR2B, ADAM17, ANK3, ANO1, ATP7A, BAG6, CBY1, CCN2, CELSR1, CFTR, CRB3, CRH, DNAH11, EGFR, ERRFI1, FBLN5, FBN1, FGF10, FGF23, FGFR2, FOXP2, FSTL1, FUT8, GATA1,
GATA4, GIT1, GPR4, GRHL2, HES1, HIKESHI, HOXA5, IL4R, ITGA3, ITGA8, KRAS, LAMC1, LEFTY1, LIPA, LOX, LOXL1, MED1, MGP, MIR155, MMP14, MTAP, MYCN, NFIB, NKX2-1, NKX2-8,
NPAS3, NR3C1, PAM, PURA, RAB38, ROBO1, SFTPC, SHH, SOX11, TCF21, TGFB2, TGFB3, THBS1, TIMP3, TK1, TRAF4, VANGL2

Gene list: abnormal respiratory conducting tube morphology
any structural anomaly of the tubes of the respiratory system that allow passage of air from the trachea to the terminal bronchioles (Mammalian Phenotype Ontology, MP_0004391)
Link: http://www.informatics.jax.org/searches/Phat.cgi?id=MP:0004391
